microRNA set: HMGA1
Species: Homo sapiens
Database: miEAA, NPInter precursor

microRNAs (7):
hsa-mir-30c-1, hsa-mir-137, hsa-mir-1301, hsa-mir-6807, hsa-mir-6838, hsa-mir-107, hsa-mir-222
